# UAP1

Organism: Homo sapiens
Source: miEAA, miRTarBase mature

microRNAs (2):
- hsa-miR-155-5p
- hsa-miR-30a-5p
